# Proximal 16p11.2 microdeletion syndrome

Organism: Homo sapiens
Source: Orphanet rare diseases and associated genes

The proximal 16p11.2 microdeletion syndrome is a chromosomal anomaly characterized by developmental and language delays, mild intellectual disability, social impairments (autism spectrum disorders), mild variable dysmorphism and predisposition to obesity.

Associated genes (1):
- SH2B1 (SH2B adaptor protein 1): role in the phenotype

Identifier: ORPHA:261197
Parent terms: is a Partial deletion of the short arm of chromosome 16 syndrome
